Transcription factor: E2F5 (E2F transcription factor 5)
Species: Homo sapiens
Database: ChEA3 tissue library, lung
Content: genes co-expressed with the factor in samples of this tissue

Co-expressed genes (299):
VIRMA, DUXAP9, RPGRIP1L, MKRN3, IREB2, RNF212, AVL9, CHEK1, AL589743.1, COA7, KNOP1, ANKEF1, KIAA1549, NLE1, ATP8B3, PCDHA5, GINS1, THUMPD3, FZD3, PCDHA10, FBXO22, PHKA1, LINC02210, MAP3K9, TFAP4,
FIRRM, ANKRD20A19P, SLITRK5, GNPNAT1, SLC9A7, STXBP4, TMEM65, ZNF124, PRTG, NLN, IL17RD, DSCR4, NBEAP3, TPTE, STRA6, KIAA1958, MYEF2, ZNF891, SEH1L, LAPTM4B, ANAPC1, ACP6, PAICS, FKTN, ACVR2B,
GSTCD, DSCR8, RP11-111M22.2, FAM86B3P, NAA25, FAM86B1, MAPKAPK5, CPSF2, RBM12B, OR51B4, ADGRA3, HECW1, WDR12, SPC25, ZNF286A, EIF3E, PHLPP2, C13orf42, RXYLT1, MRPS23, PLEKHA8, CCDC162P, PCDHA3, ALDH7A1, CCNB1IP1,
HACD3, AL136097.1, PCDHA2, ICE2, FLVCR1, PLEKHH1, RNF17, TYW3, CTC-471F3.5, ZNF780A, HERC2P4, SCO1, CNTNAP4, MEAK7, AC156455.2, ASPNAT, IFT81, CALB1, CIBAR1, DNAJA3, MCM8, MCFD2, TRMT5, ZNF225, OR2H1,
RPL39L, MTFR1, GART, METTL2A, NDUFS1, ZBTB8B, SLC29A4, HTR2C, LIN28A, LARS1, CACNG8, ADSS1, AC068279.3, HORMAD1, HYKK, SCN4A, QSER1, ZNF180, IGSF1, BAGE2, PKD1L2, DFFA, ORC6, GCSHP5, CSMD1,
PRDM7, SURF6, PLCXD1, AC027612.4, AKR1B15, ZNF527, ESCO2, WDR97, MRPL42, BX004987.1, POLE, PTPN3, CHMP1B2P, RUMY3, FAR2P1, KIF14, UGT8, DGCR5, ZNF419, PYCR1, PCDHB11, RCN2, IFT22, DET1, RP11-458I7.1,
TRIM65, TRPM1, TPD52L1, DDX52, ZNF7, RPL7L1, NBPF9, RASGEF1C, BRI3BP, STPG4, MEMO1, TPM3P9, ARHGAP11B, UTP25, SPATA31C2, VWA5B1, MEIOC, TYW5, INTS2, TRUB2, AGGF1P2, ZNF507, MINAR1, EPHA10, PLPP2,
FOXRED2, PAQR6, GPR179, ABRAXAS1, CFAP20DC, EXOSC2, ZNF714, CTRC, DNAJC10, DDX18, COG8, ZNF850, SNX18P3, ANKRD18B, WDR72, NAALADL2, RYR3, MAGEA8, FBXO16, PFN1P2, DCAF13, TMEM156, EFCAB11, ZNF587, ZNF546,
XPO1, RP11-385D13.1, MRPL3, GTF2IP12, TBX6, RP11-344E13.1, TOM1L1, ZNF300, AP005901.1, TSSC2, FAM27E3, WDR5B, ZNF169, USP49, ACSF3, BEND3, GRIN2B, MEIOB, IGFL4, BMS1P22, DNAJC22, ZDHHC15, DHX57, SLC36A2, ETFB,
UBE2O, KPNB1, DHODH, TMED3, FMR1NB, CSAG2, TRIM73, ZNF667, FAM161A, ATP5F1AP10, PANK1, DHX33, GTF2IP13, TCAM1P, MYEOV, ZNF480, LCLAT1, DPH5, MTREX, GNE, EIF2S3, NANOS1, PRKAR2A, ZNF549, CALN1,
SRD5A1, FAM81A, ASAH2, DNA2, PRR3, FIGN, DPY19L2P1, C1QTNF6, OR51B5, GTF2H2, ENTR1, NKAPD1, RAD51D, FAM86DP, ZNF114, UCK2, RHPN2, GPR63, ZNF385C, XPO5, HOMER2, MTPAP, ANXA13, MAEL, ZNF814,
GTPBP10, CCNB3, MOCS3, MTCO1P1, ZNF146, ZNF717, ADNP, ZNF84, NF1, PMM2, ZNF623, TIMM50, ABHD12B, ACBD6, CFAP418, MYOM3, PTRH2, TERF1, GTF2IP6, TBC1D3B, RPL3L, GRIP1, FANCC, TBC1D29P
